GO term: nucleus (part 2 of 5)
Species: Saccharomyces cerevisiae S288C
Database: Gene Ontology annotations
Description: A membrane-bounded organelle of eukaryotic cells in which chromosomes are housed and replicated. In most cells, the nucleus contains all of the cell's chromosomes except the organellar chromosomes, and is the site of RNA synthesis and processing. In some species, or in specialized cell types, RNA metabolism or DNA replication may be absent.
Identifier: GO:0005634
Synonyms: cell nucleus
Parent terms: is a intracellular membrane-bounded organelle
Child terms with annotated genes: retrotransposon nucleocapsid (2); nuclear envelope (175); nuclear microtubule (5); nuclear lumen (732); nuclear inclusion body (1); nuclear protein-containing complex (782)
Aspect: cellular component
Further genes annotated only to more specific terms: 333
Evidence codes: EXP inferred from experiment; HDA high-throughput direct assay; IBA biological aspect of ancestor; IC inferred by curator; IDA direct assay; IEA electronic annotation; IGI genetic interaction; IMP mutant phenotype; IPI physical interaction; ISA sequence alignment; ISS sequence or structural similarity; NAS non-traceable author statement; TAS traceable author statement

Genes annotated directly, continued:
- GSM1: is active in, IBA | located in, IC PMID:16785442; IEA
- GSP1: located in, IDA PMID:11024003; IDA PMID:8455603; IEA
- GSP2: located in, HDA PMID:26928762; IEA; ISA PMID:8455603
- GSY2: located in, HDA PMID:22842922
- GTR1: is active in, IBA | located in, IDA PMID:10388807
- GTR2 (Gtr2p): is active in, IBA | located in, IDA PMID:10388807; IDA PMID:11073942
- GTS1: located in, IDA PMID:11549884; IDA PMID:17449140; IEA
- GUF1: located in, HDA PMID:26928762
- GUK1: located in, HDA PMID:14562095
- GZF3: is active in, IBA | located in, IDA PMID:19380492; IEA
- HAA1: is active in, IBA | located in, IDA PMID:11504737; IEA
- HAC1: located in, IDA PMID:8898193; IEA
- HAM1: is active in, IBA | located in, HDA PMID:14562095; IEA
- HAP1: is active in, IBA | located in, NAS PMID:15102838; IDA PMID:25378625; IDA PMID:8182072; IEA
- HAP2 (transcription activator HAP2): located in, HDA PMID:11914276; IEA
- HAT1 (histone acetyltransferase catalytic subunit HAT1): located in, IDA PMID:14761951; IDA PMID:9575221; IEA
- HAT2: is active in, IBA | located in, IDA PMID:14761951; IDA PMID:9575221; IEA
- HBN1: located in, HDA PMID:14562095; IEA
- HCH1: located in, HDA PMID:14562095; IEA
- HCM1: is active in, IBA | located in, IDA PMID:19159085; IDA PMID:20847055; IEA
- HDA2 (Hda2p): located in, HDA PMID:14562095; IDA PMID:22932476; IEA
- HDA3: located in, HDA PMID:14562095; IDA PMID:22932476; IEA
- HEM12: located in, HDA PMID:14562095; IEA
- HEM2: located in, HDA PMID:14562095
- HEM3: located in, HDA PMID:14562095
- HFI1: located in, NAS PMID:15647753; IEA
- HFM1: is active in, IBA | located in, IDA PMID:11971962; IEA
- HGH1: located in, HDA PMID:22842922
- HHF1: is active in, IBA | located in, NAS PMID:11000274; NAS PMID:11500378; NAS PMID:11566884; IEA
- HHF2: is active in, IBA | located in, NAS PMID:11000274; NAS PMID:11500378; NAS PMID:11566884; IEA
- HHO1: is active in, IBA | located in, HDA PMID:11914276; IDA PMID:9046096; IEA
- HHT1: is active in, IBA | located in, NAS PMID:11000274; NAS PMID:11500378; NAS PMID:11566884; HDA PMID:11914276; 1 more
- HHT2: is active in, IBA | located in, NAS PMID:11000274; NAS PMID:11500378; NAS PMID:11566884; HDA PMID:11914276; 1 more
- HIF1: located in, HDA PMID:14562095; IDA PMID:14761951; IEA
- HIR1: located in, EXP PMID:11782447; IEA
- HIR2: located in, IDA PMID:22932476; IDA PMID:8417331; IEA
- HIR3: is active in, IBA | located in, IDA PMID:9001207; IEA
- HIS6: located in, HDA PMID:14562095
- HIT1: is active in, IBA | located in, HDA PMID:14562095
- HMF1: located in, IDA PMID:11442631; IEA
- HMLALPHA1: located in, IEA; ISA PMID:7034964
- HMLALPHA2: is active in, IBA | located in, IEA; ISA PMID:7034964
- HMO1: is active in, IBA | located in, IDA PMID:22932476
- HMRA1: located in, IDA PMID:8411150; IEA
- HMS2 (Hms2p): is active in, IBA | located in, HDA PMID:14562095; IEA
- HMT1: is active in, IBA | located in, IDA PMID:8668183; IEA
- HNT1: located in, HDA PMID:14562095
- HNT2: located in, HDA PMID:14562095; IEA
- HNT3: is active in, IBA | located in, HDA PMID:14562095; HDA PMID:22842922; IEA
- HO: located in, HDA PMID:14562095; IEA
- HOG1: is active in, IBA | located in, IDA PMID:10817757; IEA
- HOM2: located in, HDA PMID:14562095; IEA
- HOM6: located in, HDA PMID:14562095
- HOP1: located in, IDA PMID:23841450; HDA PMID:24390141; IEA
- HOS2: located in, IDA PMID:11711434; HDA PMID:22842922; IEA
- HOS3: is active in, IBA | located in, EXP PMID:10535926; HDA PMID:11914276; IEA
- HOS4: located in, IDA PMID:11711434
- HOT1: located in, IDA PMID:10409737; IEA
- HPA2: located in, NAS PMID:23775086
- HPA3: located in, HDA PMID:14562095; IEA
- HPC2: is active in, IBA | located in, HDA PMID:14562095; IEA
- HPM1: is active in, IBA | located in, HDA PMID:14562095; IEA
- HPT1 (hypoxanthine phosphoribosyltransferase): located in, HDA PMID:14562095; IEA
- HRB1: is active in, IBA | located in, EXP PMID:14676199; EXP PMID:23222640; EXP PMID:24452287; IDA PMID:9499403; 1 more
- HRP1: is active in, IBA | located in, HDA PMID:11914276; IDA PMID:15572678; EXP PMID:23222640; IDA PMID:9334319; 2 more
- HRQ1: is active in, IBA | located in, HDA PMID:14562095; IEA
- HRR25: is active in, IBA | located in, IDA PMID:8034689
- HRT1: is active in, IBA | located in, IDA PMID:11080155; IEA
- HSF1: is active in, IBA | located in, IDA PMID:12821147; IEA
- HSH155: located in, NAS PMID:16618970; IEA
- HSH49: located in, NAS PMID:16618970; IEA
- HSM3: located in, IDA PMID:19446323
- HSP104: located in, IDA PMID:10467108; IEA
- HSP12: located in, HDA PMID:14562095
- HSP26: located in, IDA PMID:2645298
- HSP82: located in, IDA PMID:32920053
- HST1: is active in, IBA | located in, IDA PMID:11711434; IEA
- HST2: is active in, IBA | located in, IDA PMID:17110954; IEA
- HST3 (NAD-dependent histone deacetylase HST3): is active in, IBA | located in, IC PMID:12242223; IEA
- HST4 (NAD-dependent histone deacetylase HST4): is active in, IBA | located in, HDA PMID:14562095; IDA PMID:26158509; IEA
- HTA1: is active in, IBA | located in, NAS PMID:11566884; IEA
- HTA2: is active in, IBA | located in, NAS PMID:11566884; IEA
- HTB1 (histone H2B): is active in, IBA | located in, NAS PMID:11000274; NAS PMID:11566884; IEA
- HTB2: is active in, IBA | located in, NAS PMID:11000274; NAS PMID:11566884; IEA
- HTL1: located in, IDA PMID:12417720; IEA
- HTZ1: is active in, IBA | located in, NAS PMID:11000274; HDA PMID:24390141; IEA
- HUL5: is active in, IDA PMID:21983566 | located in, HDA PMID:14562095; IEA
- HXK2: is active in, IDA (existence overlaps cellular response to glucose starvation) PMID:37196001 | located in, IDA PMID:11311123; IDA PMID:9563516
- IAT4: located in, HDA PMID:14562095; IEA
- IBD2 (Ibd2p): located in, NAS PMID:12072457
- ICP55: located in, IDA PMID:19720832; IEA
- ICR1: located in, IC PMID:19805129
- IDI1: located in, HDA PMID:14562095
- IDS2: located in, HDA PMID:14562095
- IES1: located in, HDA PMID:14562095; IDA PMID:22932476; IDA PMID:24034245; IEA
- IES2: located in, HDA PMID:14562095; IDA PMID:24034245; IEA
- IES3: located in, HDA PMID:14562095; IDA PMID:24034245; IEA
- IES4: located in, HDA PMID:14562095; IDA PMID:24034245; IEA
- IES5: located in, HDA PMID:14562095; IDA PMID:24034245; IEA
- IES6 (Ies6p): located in, HDA PMID:14562095; IDA PMID:24034245; IEA
- IFH1: located in, HDA PMID:14562095; IDA PMID:15466158; IEA
- IFM1: located in, HDA PMID:26928762
- IGO1: located in, HDA PMID:14562095; IDA PMID:20471941
- IGO2: located in, HDA PMID:14562095; IEA
- IKI1 (Elongator subunit IKI1): is active in, IBA | located in, EXP PMID:10024884; IDA PMID:12139626; IEA
- IKI3: located in, EXP PMID:10024884; IDA PMID:12139626; EXP PMID:24750273; IEA
- IME1: located in, IDA PMID:8462841; NAS PMID:8628320; IEA
- IME2 (protein kinase IME2): is active in, IBA | located in, IDA PMID:7764269
- IML2: located in, HDA PMID:14562095; IEA
- IML3 (Iml3p): located in, NAS PMID:32976599; IEA
- INM1: located in, HDA PMID:14562095; IEA
- INO2: located in, IDA PMID:15455074; IDA PMID:8012448; IEA
- INO4: located in, IDA PMID:15455074; IEA
- INO80: located in, IDA PMID:24034245; IEA
- IPA1: is active in, IBA | located in, IDA PMID:29519818
- IPI1: is active in, IBA | located in, HDA PMID:14562095; HDA PMID:14690591; IDA PMID:22932476; IEA
- IPI3: located in, HDA PMID:14690591; IEA
- IPK1: is active in, IBA | located in, IDA PMID:10390371; IEA
- IPL1 (aurora kinase): is active in, IBA | located in, HDA PMID:22842922; IEA
- IPP1: located in, HDA PMID:14562095
- IRC20: is active in, IBA | located in, HDA PMID:14562095; IEA
- IRC25: located in, IDA PMID:17707236
- IRC4: located in, HDA PMID:14562095; IEA
- IRC5: is active in, IBA | located in, HDA PMID:26928762; IEA
- IRE1: located in, IDA PMID:17035634
- IRR1: is active in, IBA | located in, IDA PMID:10028182; NAS PMID:11983169; NAS PMID:20230747; IDA PMID:22932476; 2 more
- IST3: located in, NAS PMID:16618970; IEA
- ISW1: is active in, IDA PMID:36284099; IBA | located in, HDA PMID:22842922; IEA
- ISW2: is active in, IBA | located in, HDA PMID:22842922; IEA
- ITC1: is active in, IBA | located in, HDA PMID:22842922; IEA
- IWR1: is active in, IBA | located in, HDA PMID:14562095; IDA PMID:19679657; IDA PMID:21504834; HDA PMID:22842922; 1 more
- IZH4: located in, HDA PMID:22842922
- JHD2: is active in, IBA | located in, HDA PMID:14562095; IEA
- JIP5: located in, HDA PMID:14562095; HDA PMID:14690591
- JJJ2: located in, HDA PMID:14562095; IEA
- JJJ3: located in, HDA PMID:14562095; IEA
- KAE1: located in, HDA PMID:14562095; EXP PMID:16874308; IEA
- KAP104: is active in, IBA | located in, EXP PMID:8849456; IEA
- KAP114: located in, IDA PMID:10385521; HDA PMID:22842922; IEA
- KAP120: located in, IDA PMID:10684247; IDA PMID:16581791; IEA
- KAP122: is active in, IDA PMID:10684247 | located in, IDA PMID:10684247
- KAP123: is active in, IBA | located in, IDA PMID:10684247; IDA PMID:9238021; EXP PMID:9321403; IEA
- KAP95: is active in, IBA | located in, IDA PMID:10684247; EXP PMID:9321403; IEA
- KAR3: located in, EXP PMID:11729143; HDA PMID:14562095; EXP PMID:17620411; HDA PMID:26928762; 1 more
- KAR4: is active in, IBA | located in, HDA PMID:14562095; IEA
- KAR9: located in, IDA PMID:26906737; IEA
- KIN28: is active in, IBA | located in, IDA PMID:22932476; IEA
- KIP1: is active in, IBA | located in, HDA PMID:22842922
- KNS1: is active in, IBA | located in, IDA PMID:22364741
- KRE28: located in, EXP PMID:14565975; IEA
- KRE29: located in, HDA PMID:14562095; IEA
- KSP1: is active in, IBA | located in, IDA PMID:18417610; IDA PMID:8676864; IEA
- KSS1: is active in, IBA | located in, IDA PMID:18417610; IDA PMID:7579701; IEA
- KTI11: located in, HDA PMID:14562095; IDA PMID:18627462; IEA
- KTI12: located in, IDA PMID:12139626; IEA
- KTR3: located in, HDA PMID:22842922
- LAP2 (bifunctional aminopeptidase/epoxide hydrolase): located in, HDA PMID:14562095; IEA
- LAS1 (rRNA-processing protein LAS1): is active in, IBA | located in, IDA PMID:22083961; NAS PMID:26638174; IDA PMID:8582632; IEA
- LCB5: located in, HDA PMID:26928762
- LCD1: located in, HDA PMID:22842922; NAS PMID:23934994; IEA
- LEA1: located in, NAS PMID:16618970; IEA
- LEO1: located in, IDA PMID:15643076
- LEU3 (leucine-responsive transcriptional regulator LEU3): is active in, IBA | located in, IDA PMID:7623798; IEA
- LGE1: is active in, IDA PMID:32214243 | located in, HDA PMID:14562095; IDA PMID:15528187; IEA
- LHP1: is active in, IBA | located in, IDA PMID:10564276; IEA
- LIA1: located in, HDA PMID:14562095; IEA
- LIF1: located in, IDA PMID:11740566; IDA PMID:15342630; IEA
- LIN1: located in, NAS PMID:11720284; IDA PMID:12402242; IEA
- LOC1: located in, HDA PMID:22842922
- LOG1: located in, HDA PMID:14562095
- LOS1: located in, EXP PMID:17544521; EXP PMID:8366091; IEA
- LOT5: located in, HDA PMID:14562095; IEA
- LOT6: located in, HDA PMID:14562095; IDA PMID:17298444; IEA
- LRP1: located in, IDA PMID:23580640; IEA
- LRS4 (Lrs4p): located in, IDA PMID:10082585
- LSB1: located in, HDA PMID:14562095; HDA PMID:22842922; IEA
- LSM1: located in, EXP PMID:10761922; IDA PMID:23706738; IEA
- LSM12: located in, HDA PMID:14562095; HDA PMID:22842922; IEA
- LSM2: located in, IPI PMID:11720284; NAS PMID:11720284; IDA PMID:18029398; HDA PMID:22842922
- LSM3: located in, IPI PMID:11720284; NAS PMID:11720284; IDA PMID:18029398; HDA PMID:22842922; 1 more
- LSM4: located in, IPI PMID:11720284; NAS PMID:11720284; EXP PMID:15075370; IDA PMID:18029398; 2 more
- LSM5: located in, IPI PMID:11720284; NAS PMID:11720284; IDA PMID:18029398
- LSM6: located in, IPI PMID:11720284; NAS PMID:11720284; IDA PMID:18029398; IEA
- LSM7: located in, IPI PMID:11720284; NAS PMID:11720284; IDA PMID:18029398; HDA PMID:22842922; 1 more
- LSM8: located in, IPI PMID:11720284; NAS PMID:11720284; IDA PMID:12730603; EXP PMID:15075370; 2 more
- LSO1: located in, IDA PMID:26450372; IEA
- LSO2: located in, IDA PMID:26450372; IEA
- LTO1: located in, HDA PMID:14690591; IDA PMID:23318452; IEA
- LTP1: located in, HDA PMID:14562095
- LTV1: is active in, IBA | located in, IDA PMID:16888326; IEA
- LUC7: located in, IDA PMID:22932476; NAS PMID:2529976; NAS PMID:9150140; IEA
- LYS14: is active in, IBA | located in, IDA PMID:10975256; IEA
- LYS20: located in, HDA PMID:11914276; IDA PMID:9099739; IEA
- LYS21: located in, HDA PMID:11914276; IDA PMID:9099739; IEA
- MAC1 (Mac1p): is active in, IBA | located in, IDA PMID:8262047; IEA
- MAD1: located in, IDA PMID:7593191; IEA
- MAF1: is active in, IBA | located in, IDA PMID:16762835; IDA PMID:19574957; IDA PMID:19684113; IEA
- MAG1: is active in, IBA | located in, IC PMID:2265619; IEA
- MAL33: is active in, ISS PMID:10447589 | located in, IEA
- MAL63: is active in, IDA PMID:10447589 | located in, IEA
- MAP2: located in, HDA PMID:14562095
- MATALPHA1: located in, IC PMID:6337727; IEA
- MATALPHA2: is active in, IBA | located in, IDA PMID:1976249; IEA
- MBF1: is active in, IBA | located in, IDA PMID:39566505; IEA
- MBP1: located in, HDA PMID:11914276; IEA
- MCA1: located in, IDA PMID:12062425; IEA
- MCD1: located in, NAS PMID:11983169; IDA PMID:15282802; EXP PMID:9335333; EXP PMID:9335334; 2 more
- MCM1: is active in, IBA | located in, NAS PMID:10632874; IDA PMID:22932476; IEA
- MCM10: located in, IDA PMID:11168584; IDA PMID:13680157; IDA PMID:9154825; IEA
- MCM16: located in, NAS PMID:32976599; IEA
- MCM2: is active in, IBA | located in, IDA PMID:10704410; HDA PMID:22842922; NAS PMID:25313033; IDA PMID:8224843; 1 more
- MCM21: located in, EXP PMID:29046335; NAS PMID:32976599; IEA
- MCM22: located in, NAS PMID:32976599; IEA
- MCM3: is active in, IBA | located in, IDA PMID:10704410; NAS PMID:25313033; IDA PMID:8224843; IEA
- MCM4: is active in, IBA | located in, IDA PMID:10559985; IDA PMID:10704410; NAS PMID:25313033; IEA
- MCM5 (MCM DNA helicase complex subunit MCM5): is active in, IBA | located in, IDA PMID:2279699; NAS PMID:25313033; IEA
- MCM6: is active in, IBA | located in, IDA PMID:10704410; NAS PMID:25313033; IEA
- MCM7: is active in, IBA | located in, IDA PMID:10704410; NAS PMID:25313033; IDA PMID:7708676; IEA
- MDG1 (Mdg1p): is active in, IBA | located in, HDA PMID:22842922
- MDM12: located in, HDA PMID:22842922
- MDM30: located in, HDA PMID:26928762
- MDM31: located in, HDA PMID:14562095
- MDM35: located in, HDA PMID:14562095; IEA
- MDY2: located in, IDA PMID:16390866; IDA PMID:23285234; IEA
- MEC1: is active in, IBA | located in, IDA PMID:23934994; NAS PMID:23934994; IEA
- MEC3: located in, NAS PMID:12604797; IEA
- MED1: located in, IDA PMID:24882805; IEA
- MED11: located in, IDA PMID:24882805; IEA
- MED2: located in, IDA PMID:22932476; IDA PMID:24882805; IEA
- MED4: located in, IDA PMID:24882805; IEA
- MED6: located in, IDA PMID:24882805; IEA
- MED7 (mediator complex subunit MED7): located in, IDA PMID:24882805; IEA
- MED8: located in, IDA PMID:24882805; IEA
- MEI4: located in, NAS PMID:16783010; IEA
- MEI5 (Mei5p): located in, HDA PMID:24390141; IEA
- MEK1 (serine/threonine protein kinase MEK1): located in, HDA PMID:24390141; IDA PMID:7926789
- MER1 (Mer1p): located in, IDA PMID:7891689
- MET1: located in, HDA PMID:26928762
- MET28: is active in, IBA | located in, HDA PMID:14562095; IEA
- MET30: is active in, IBA | located in, IDA PMID:10637232; EXP PMID:14660673; IEA
- MET31: located in, HDA PMID:11914276; IEA
- MET32: located in, HDA PMID:14562095; IEA
- MET4 (Met4p): is active in, IBA | located in, IPI with MET32, MET31 PMID:9799240; IEA
- MEX67: is active in, IDA PMID:10684247; IBA | located in, IDA PMID:10684247; NAS PMID:10952996; IEA
- MFG1: is active in, IBA | located in, HDA PMID:14562095; IEA
- MGA2: located in, IDA PMID:19061897; IEA
- MGS1: is active in, IBA | located in, HDA PMID:14562095; HDA PMID:22842922; IEA
- MHF1: located in, NAS PMID:32976599
- MHF2 (Mhf2p): located in, NAS PMID:32976599
- MHO1: located in, HDA PMID:14562095; IDA PMID:22412880; IEA
- MHR1: located in, IDA PMID:12034822; IEA
- MIF2: located in, NAS PMID:32976599; IEA
- MIG1: is active in, IBA | located in, HDA PMID:11914276; IDA PMID:17237508; IDA PMID:9285828; IEA
- MIG2: is active in, IBA | located in, IDA PMID:22353369; HDA PMID:22842922; IDA PMID:9832517; IEA
- MIH1: is active in, IBA | located in, HDA PMID:14562095
- MIT1: is active in, IBA | located in, HDA PMID:14562095; IEA
- MIX14: located in, HDA PMID:14562095
- MIX17: is active in, IBA | located in, HDA PMID:14562095
- MIY3: located in, HDA PMID:14562095; IEA
- MLG1: located in, HDA PMID:24390141
- MLH1: located in, NAS PMID:10570173; HDA PMID:14562095; IEA
- MLH2: located in, IPI with MLH1 PMID:10570173; NAS PMID:10570173; IEA
- MLH3: located in, IPI with MLH1 PMID:10570173; NAS PMID:10570173; IEA
- MLP1: located in, EXP PMID:14718167; EXP PMID:16027220; IEA
- MMS2: is active in, IBA | located in, IDA PMID:10880451; IEA
- MMS21: is active in, IBA | located in, HDA PMID:14562095; EXP PMID:15738391; IEA
- MMS22: is active in, IBA | located in, IDA PMID:15718301; IEA
- MND1: located in, HDA PMID:24390141; IEA
- MND2: located in, IDA PMID:15797380
- MOB2: is active in, IBA | located in, IDA PMID:11747810; IDA PMID:12196508; IEA
- MOD5: located in, EXP PMID:8139535; IDA PMID:9872948; IEA
- MOG1: is active in, IBA | located in, IDA PMID:9860978; IEA
- MOT1: located in, IDA PMID:21976730; HDA PMID:22842922; NAS PMID:27255709; IEA
- MOT3: located in, HDA PMID:11914276; HDA PMID:14562095; IDA PMID:22932476; IDA PMID:9611199; 1 more
- MPE1: is active in, IDA PMID:35584695; IBA | located in, NAS PMID:12819204; IDA PMID:22932476; IEA
- MPH1: located in, IDA PMID:10880470; IDA PMID:19995966; IEA
- MPP10 (rRNA-processing protein MPP10): located in, HDA PMID:11914276; IEA
- MPP6: located in, HDA PMID:14562095; IDA PMID:18591258; IDA PMID:22932476; IEA
- MRC1: located in, HDA PMID:14562095; IEA
- MRE11: located in, IDA PMID:15548595; HDA PMID:22842922; IDA PMID:27746018; IDA PMID:9845372; 1 more
- MRI1: located in, HDA PMID:14562095; IEA
- MRN1: located in, IDA PMID:23028530
- MRS6: is active in, IBA | located in, HDA PMID:22842922; HDA PMID:26928762
- MRT4: located in, HDA PMID:14562095
- MRX14: located in, HDA PMID:22842922
- MRX16: located in, HDA PMID:14562095; IEA
- MSA1: located in, IDA PMID:19520826
- MSA2: located in, HDA PMID:14562095
- MSG5: is active in, IBA | located in, IDA PMID:17952059; IDA PMID:17963515
- MSH2: is active in, IBA | located in, HDA PMID:14562095; IEA
- MSH3: is active in, IBA | located in, HDA PMID:14562095; IEA
- MSH5: is active in, IBA | located in, HDA PMID:11914276
- MSH6: is active in, IBA | located in, HDA PMID:14562095; HDA PMID:22842922; IEA
- MSI1: is active in, IBA | located in, IDA PMID:11238915; IEA
- MSL1: located in, NAS PMID:16618970; IEA
- MSL5: is active in, IBA | located in, NAS PMID:18375978; IDA PMID:22932476; NAS PMID:9150140; IEA
- MSN1: located in, IDA PMID:2263457; HDA PMID:22842922; IEA
- MSN2: is active in, IBA | located in, IDA PMID:12093809; IDA PMID:12732613; HDA PMID:22842922; IDA PMID:9472026; 1 more
- MSN4: is active in, IBA | located in, IDA PMID:12732613; IDA PMID:9472026; IEA
- MSN5: is active in, IBA | located in, IDA PMID:10485850; IDA PMID:10545454; IDA PMID:17020589
- MSO1: located in, HDA PMID:22842922
- MSS11 (Mss11p): located in, IC PMID:10515942; IEA
- MSS4: located in, IDA PMID:9624177
- MTE1: located in, HDA PMID:14562095; HDA PMID:22842922
- MTG1: located in, HDA PMID:26928762
- MTQ2: located in, HDA PMID:14562095; IEA
- MTR10: located in, IDA PMID:9545233; IEA
- MTR2: located in, NAS PMID:10952996; IEA
- MTR3: located in, IDA PMID:10465791
- MTR4: located in, IDA PMID:15226447; IDA PMID:8756671; IEA
- MTW1: located in, IDA PMID:20723757; IEA
- MUD1: located in, NAS PMID:2529976; NAS PMID:9150140; IEA
- MUD2: located in, NAS PMID:18375978; NAS PMID:9150140
- MUS81: is active in, IBA | located in, IMP PMID:10905349; IEA
- MVP1: located in, IDA PMID:21954159
- MXR1: located in, HDA PMID:14562095
- MYG1 (Myg1p): is active in, IBA | located in, HDA PMID:14562095; IDA PMID:31323700
- NAB2: is active in, IBA | located in, IDA PMID:11779864; EXP PMID:23222640; IDA PMID:7962083; IDA PMID:8474438; 1 more
- NAB3: located in, NAS PMID:18342605; IDA PMID:7962083
- NAF1: located in, EXP PMID:12228251; IDA PMID:12515383; IEA
- NAM8 (Nam8p): located in, IDA PMID:23222640; NAS PMID:2529976; NAS PMID:9150140
- NAP1: is active in, IBA | located in, EXP PMID:18086883; IEA
- NAS2: is active in, IBA | located in, IDA PMID:19446323
- NAS6: located in, IDA PMID:19446323
- NAT4: is active in, IBA | located in, HDA PMID:14562095; IEA
- NBP2: located in, HDA PMID:11914276
- NBP35: located in, IDA PMID:15728363; IDA PMID:8921898; IEA
- NCB2: located in, NAS PMID:11283253; IDA PMID:21976730; IEA
- NCE103: located in, HDA PMID:14562095; IEA
- NCL1: is active in, IBA | located in, IDA PMID:9767141
- NDD1: located in, IDA PMID:10207056; IEA
- NDJ1: located in, EXP PMID:11018056; EXP PMID:16254243; EXP PMID:9157883; EXP PMID:9242487; 1 more
- NDL1: located in, HDA PMID:14562095; IDA PMID:15965467; IEA
- NEJ1: located in, IDA PMID:11676923
- NEL1: located in, EXP PMID:24947508; IEA
- NFI1: located in, HDA PMID:14562095; IEA
- NFS1: is active in, IBA | located in, IMP PMID:11110795; IDA PMID:19720832; IEA
- NGG1: located in, NAS PMID:15647753; NAS PMID:21734642; IEA
- NHP10: is active in, IBA | located in, HDA PMID:14562095; IDA PMID:24034245; IEA
- NHP6A: is active in, IBA | located in, IDA PMID:17878171; IDA PMID:3169249; IEA
- NHP6B: is active in, IBA | located in, IDA PMID:3169249; IEA
- NIP7: located in, HDA PMID:14562095; IDA PMID:9271378; IEA
- NIS1: located in, IDA PMID:11817649; IMP PMID:30341817
- NKP1: located in, NAS PMID:32976599; IEA
- NKP2: located in, EXP PMID:14562095; NAS PMID:32976599; IEA
- NMA1: located in, HDA PMID:14562095; IEA
- NMA111: is active in, IBA | located in, HDA PMID:14562095; IDA PMID:14657274; IEA
- NMA2: located in, IDA PMID:11884393; IEA
- NMD4: located in, HDA PMID:22842922
- NMD5 (Nmd5p): located in, IDA PMID:9852143; IEA
- NNF1: located in, EXP PMID:12455957; IDA PMID:20723757; IEA
- NOB1: located in, IDA PMID:12502737; IDA PMID:12588997; HDA PMID:22842922
- NOC2: located in, IDA PMID:10684247; IDA PMID:11371346
- NOC3 (Noc3p): located in, IDA PMID:12110182; IEA
- NOC4: located in, IDA PMID:10684247; IDA PMID:22932476; NAS PMID:29054886
- NOG2: located in, IDA PMID:10684247; HDA PMID:26928762; IEA
- NOP13: is active in, IBA | located in, HDA PMID:22842922
- NOP14 (snoRNA-binding rRNA-processing protein NOP14): located in, NAS PMID:29054886
- NOP15: located in, IDA PMID:10953080
- NOP16: located in, IDA PMID:10684247; HDA PMID:11914276
- NOP19: located in, HDA PMID:14562095; HDA PMID:14690591; IDA PMID:19159085
- NOP2: located in, HDA PMID:14562095
- NOP4: located in, HDA PMID:14562095
- NOP53: located in, IDA PMID:10684247; HDA PMID:11914276; IDA PMID:16043506
- NOP56: located in, HDA PMID:11914276
- NOP7: located in, IDA PMID:10684247; IEA
- NOP8: located in, NAS PMID:17145778
- NOP9: located in, HDA PMID:14562095; HDA PMID:14690591
- NPL3: is active in, IMP PMID:40698511; IBA | located in, HDA PMID:11914276; EXP PMID:14562095; EXP PMID:14676199; IDA PMID:15572678; 5 more
- NPL4: located in, HDA PMID:22842922; HDA PMID:26928762
- NPL6: located in, HDA PMID:11914276; HDA PMID:14562095; IEA
- NPT1: located in, IDA PMID:11884393; IEA
- NQM1: is active in, IBA | located in, HDA PMID:14562095
- NRD1: located in, NAS PMID:18342605; IEA
- NRG1: located in, IDA PMID:11404322; IEA
- NRG2: located in, IDA PMID:14562095; IEA
- NRM1: located in, HDA PMID:14562095; IEA
- NSA1: located in, HDA PMID:14562095
- NSA2: located in, IDA PMID:10684247
- NSE1: is active in, IBA | located in, IDA PMID:11927594; IEA
- NSE3: is active in, IBA | located in, HDA PMID:14562095; EXP PMID:14690591; HDA PMID:22842922; IEA
- NSE4: is active in, IBA | located in, HDA PMID:14562095; IEA
- NSE5: located in, HDA PMID:14690591; IEA
- NSG1: located in, IDA PMID:22932476
- NSL1: located in, EXP PMID:12455957; EXP PMID:14657030; IDA PMID:20723757; IEA
- NSR1: is active in, IBA | located in, HDA PMID:11914276; IDA PMID:1706724; EXP PMID:23222640; IEA
- NTG1: is active in, IBA | located in, IDA PMID:10207101; EXP PMID:10471279; IDA PMID:19029246; EXP PMID:20194111; 2 more
- NTG2: is active in, IBA | located in, IDA PMID:10471279; IDA PMID:19029246; IEA
- NTO1: is active in, IBA | located in, HDA PMID:14562095; NAS PMID:17157260; IEA
- NTR2: located in, HDA PMID:14562095; HDA PMID:14690591; IEA
- NUC1: is active in, IBA | located in, IDA PMID:17244531
- NUG1: located in, IDA PMID:10684247; HDA PMID:26928762; IEA
- NUP133: located in, IDA PMID:22932476
- NUP192: located in, HDA PMID:26928762
- NUP60: located in, IDA PMID:22932476
- NUP82: located in, IDA PMID:22932476
- NUT1: located in, HDA PMID:22842922; IDA PMID:24882805; IDA PMID:9671481; IEA
- NUT2: located in, IDA PMID:24882805; IEA
- OAF1: is active in, IBA | located in, IDA PMID:12748191; IEA
- OAF3: is active in, IBA | located in, HDA PMID:14562095; HDA PMID:22842922; IEA
- OGG1: is active in, IBA | located in, IDA PMID:11239005; IEA
- OKP1: located in, EXP PMID:14562095; NAS PMID:32976599; IEA
- OPI1: is active in, IBA | located in, IDA PMID:15192221; IDA PMID:15455074; IDA PMID:27663510; IEA
- OPI10: is active in, IBA | located in, HDA PMID:14562095; IEA
